# positive regulation of protein phosphorylation (GO:0001934)

Organism: Caenorhabditis elegans
Source: WormEnrichr library Coexpression Predicted GO Biological Process 2018
Set type: genes predicted for the term from their co-expression with genes already linked to it

Genes (176):
sel-2, lat-2, clip-1, pgp-10, tom-1, unc-2, dgk-1, ZC190.4, F10E7.9, marc-5, che-12, hda-4, sulp-8, unc-53, unc-68, ser-3, daf-8, plx-2, kin-29, gcy-28, unc-103, unc-13, cca-1, pac-1, zoo-1,
plx-1, dlk-1, unc-14, exc-5, vab-10, gpcp-1, let-756, daf-19, unc-44, egl-2, jnk-1, dop-5, aex-3, lin-14, lin-2, magi-1, pdfr-1, egl-8, ace-1, bug-1, unc-70, lgc-39, unc-105, unc-31, grk-2,
mgl-3, daf-4, pde-1, pezo-1, vhp-1, atgp-1, lrk-1, zfh-2, cfi-1, abts-3, apa-2, shn-1, gid-2, nlg-1, dys-1, tax-6, jph-1, sup-37, nca-2, cpna-5, gcy-22, pde-4, unc-73, unc-77, egl-44,
dyc-1, epg-5, lrp-2, frm-3, dep-1, ckr-2, ist-1, sulp-1, ncr-1, cst-2, sem-4, slo-1, tmc-1, F21D12.3, sad-1, rpm-1, M03C11.1, uig-1, lin-59, spc-1, gar-3, nsy-1, ptp-3, unc-49, gcy-8,
gbb-1, sta-2, myo-1, C24A8.6, unc-36, unc-33, cbp-1, B0198.3, klc-2, unc-104, ten-1, tank-1, mgl-2, frm-1, hif-1, kpc-1, set-16, gpa-7, egl-19, egl-15, kcc-2, unc-79, mrp-2, sdc-3, acy-1,
nog-1, jac-1, acy-3, daf-3, che-3, mrp-1, syd-1, lgc-50, aat-5, camt-1, mapk-15, egl-10, madd-2, ikb-1, dig-1, myrf-2, hgap-2, mlk-1, unc-83, vab-3, gap-1, unc-10, zfp-1, nhr-3, plc-1,
qui-1, kin-36, fbxl-1, par-1, unc-80, avr-15, trk-1, ceh-18, mef-2, tub-2, ace-2, unc-16, syg-1, olrn-1, sma-9, osm-1, Y42A5A.1, unc-82, avr-14, pry-1, rbf-1, unc-9, rbc-1, slo-2, tpa-1,
unc-41
